Organism: Homo sapiens
Source: ChEA3 tissue library, ovary
Content: genes co-expressed with the factor in samples of this tissue

Co-expressed genes (300):
RPS7P9, STOX2, LBH, PLAGL2, MTND6P19, KLK10, KB-1396H2.2, KCNAB3, BX842568.2, KCNMB3, HNRNPA1P21, EMX2, RP11-386I23.1, RPS4XP19, RP11-126F18.2, OR10T1P, AC078899.3, TGIF2, YAP1P1, RP11-378I6.2, EZHIP, CATSPER3, RP11-338N12.1, RP11-885B4.2, CTC-232H10.1,
ALMS1P1, S100A1, NCAPGP2, AC012493.1, AC009474.1, AC026271.5, SUCLA2P3, AFAP1L2, RP5-1025A1.2, RP1-290I10.2, RP1-276J11.3, ELOCP2, RP11-131J4.12, OR4Q1P, FBXO36P1, TAAR4P, OR5AC4P, LYSMD1, IGHV3-57, VENTXP4, OR2H5P, RP11-359H3.1, PTP4A1P6, NPM1P33, RP11-728C8.1,
RP11-745I13.1, OSBPL9P2, RP4-792G4.3, RP11-123C21.3, AC092570.1, RP11-1223D19.2, RPL5P20, CENPVL1, RP11-141O19.1, RP11-21I4.2, WDR45, AC025263.3, UGT1A13P, MANSC4, RP11-339A11.1, HMGB3P14, CHCHD3, MSI1, RP11-428P16.3, RP11-435I10.4, FAM222B, EDN3, SSX4, SSX4B, VPS26AP1,
BTNL8, PABPC1L2A, RP11-244K5.6, AC103563.7, RP11-395G17.1, MCHR2, IGHV3OR16-6, MTND1P35, MRPL45P1, FAR2P3, RP11-445O16.2, HS3ST6, AC000078.5, RP5-837I24.1, RP11-175P19.2, ECD, HDAC1P2, RP1-232L22__B.1, PXT1, RP11-123M21.2, HINT2P1, OR4A1P, UBE2Q1, OR13I1P, ST13P10,
MAP6, CD1A, RPL7AP56, RP11-203L2.3, OR10G7, GS1-165B14.2, RARG, TMEM179, FOSL1P1, FGF18, PNKD, SLC25A41, HCG4P3, FEM1AP1, SALL4P7, TMOD4, RP11-90H3.1, MT-ND2, IMPDH1P11, RP11-56M3.1, KB-1572G7.4, RP11-536C10.12, RP11-402K9.1, SPRY1, EBF3,
BARX2, PRELID1P4, RP11-44D5.1, CTNNBL1, AC092569.2, RP11-1217F2.21, HIP1, CTD-2528L19.4, TTC16, USP6, TRAV4, LMO4, TTYH1, PFN1P1, RP11-392E22.9, KLK6, ZBED10P, RP11-10G12.2, MTCYBP16, TUBB8P10, RP11-540B6.3, FRRS1L, TGIF2-RAB5IF, TMEM117, CHCHD4P3,
ZNF318, CDR2L, VPS52, SOCS7, TOMM20P2, FAT2, NOL4L, DKK2, DNAJA1P1, GABRQ, FNBP4, TMC7, IL17RD, RP11-241F15.10, RBM22P2, OR9Q2, GPR137C, RP11-290O12.1, MPHOSPH10, ZNF853, PRELID3BP6, EYA2, CLIC5, KLK13, PDE6A,
SSBP3, CRABP2, RP11-58E21.1, RFTN1P1, CYB5D1, RP11-756P10.3, RHOQP2, SOX17, AC087499.5, MFRP, TEAD2, SLC6A11, PPP1R13B, APOBEC3C, ZNF750, ACTG1P9, TMEM132B, RP11-3J10.7, HDAC8, NCOA5, MYH10, SPON1, CCDC121, LCA5L, B4GALNT3,
DRC11, NLRP2, TNFRSF19, CCDC163, MUTYH, KCNQ2, LCTL, PHB1P19, EIF4HP1, ZFP64, AADACL2, RPP14, CHMP3, HMX1, TSPAN7, CKS1BP7, LILRB2, RP11-616K6.1, AP000350.6, TMEM100, SLC25A11, PTP4A1P4, AHCYP5, AQP5, ZNF536,
HDGF, FBXL8, PDCD6IPP2, PAX8, RP11-562A8.1, KLF12, MEX3A, LIX1, RSPH14, FAR2P2, NMNAT2, NCAPH, RP11-558O12.1, HNRNPA3P6, GDF11, MARCKSL1, RBMX2, LRIG1, RP11-793H4.1, FRMPD3, RP11-99A14.1, OR7L1P, MT-CYB, ARIH2P1, SLC44A2,
UNC93A, PTMS, DROSHA, KCNAB1, SMARCE1P5, ENO1P1, PNN, RP11-451G4.2, AC105339.1, RP11-159D12.5, SMAD6, RPL7P11, EPS15L1, DSCC1, SMARCA5, RP11-716A19.3, AP000275.65, RP3-388M5.8, CDC73, DAB1, GPC4, SALL2, USP8P1, HS6ST1, POLR2D,
TRIM54, MAML3, TJAP1, HOXD4, FBXO24, ARHGAP42P1, AKR1B1P1, CLDN6, MACROH2A2, LHX1, NUTM2A, RP11-350D17.3, PNMA8A, ZNF101P2, ESRP1, OR7E87P, HID1, UTP23, PRCC, CPXCR1, TRA2A, MTCO1P25, MATR3, SPPL2A, ZNF608

Transcription factor: MEOX1 (mesenchyme homeobox 1)
